# 1-(4-hexylphenyl)prop-2-en-1-one

Organism: Homo sapiens
Source: DSigDB
Evidence: ChEMBL activity

Targets (1):
- EHMT2 (euchromatic histone lysine methyltransferase 2): Potency 11220.2 nM
